opiate dependence
Xenopus tropicalis, Alliance of Genome Resources disease annotations

A drug dependence that involves the continued use of opiate drugs despite despite problems related to use of the substance.

Identifier: DOID:2559
Synonyms: Disorder, Opioid-Related; Narcotic Abuse; Narcotic Abuses; Narcotic Addiction; Narcotic Dependence; ODS1
Parent terms: is a Narcotic-Related Disorders; is a drug dependence
Child terms with annotated genes: morphine dependence (34); heroin dependence (69)
Evidence codes: IEA electronic annotation

Associated genes (43):
- ngf (nerve growth factor): implicated via orthology, IEA based on NGF (Hsa)
- bmper (BMP binding endothelial regulator): implicated via orthology, IEA based on BMPER (Hsa)
- comt (catechol-O-methyltransferase): implicated via orthology, IEA based on COMT (Hsa)
- avp (arginine vasopressin): marker via orthology, IEA based on AVP (Hsa)
- LOC100135405 (uncharacterized LOC100135405): implicated via orthology, IEA based on COMT (Hsa)
- LOC100495359 (cytochrome P450 2D15): implicated via orthology, IEA based on CYP2D6 (Hsa)
- LOC100495518 (cytochrome P450 2D17): implicated via orthology, IEA based on CYP2D6 (Hsa)
- LOC100494106 (cytochrome P450 2D20): implicated via orthology, IEA based on CYP2D6 (Hsa)
- XB5769266 (uncharacterized XB5769266): implicated via orthology, IEA based on CYP2D6 (Hsa)
- LOC100492134 (complement C3): marker via orthology, IEA based on C3 (Hsa)
- grk6 (G protein-coupled receptor kinase 6): marker via orthology, IEA based on GRK6 (Hsa)
- LOC100491968 (complement C3): marker via orthology, IEA based on C3 (Hsa)
- galr1 (galanin receptor 1): implicated via orthology, IEA based on GALR1 (Hsa)
- oprk1 (opioid receptor kappa 1): implicated via orthology, IEA based on OPRK1 (Hsa)
- bdnf (brain-derived neurotrophic factor): marker via orthology, IEA based on BDNF (Hsa)
- nav3 (neuron navigator 3): implicated via orthology, IEA based on NAV3 (Hsa)
- c3 (complement C3): marker via orthology, IEA based on C3 (Hsa)
- oprd1 (opioid receptor delta 1): implicated via orthology, IEA based on OPRD1 (Hsa)
- drd2 (dopamine receptor D2): implicated via orthology, IEA based on DRD2 (Hsa)
- ankk1 (ankyrin repeat and kinase domain containing 1): implicated via orthology, IEA based on ANKK1 (Hsa)
- crp.1 (C-reactive protein, pentraxin-related, gene 1): marker via orthology, IEA based on CRP (Hsa)
- vegfa (vascular endothelial growth factor A): implicated via orthology, IEA based on VEGFA (Hsa)
- LOC100492966 (A.superbus venom factor 1): marker via orthology, IEA based on C3 (Hsa)
- c9 (complement C9): implicated via orthology, IEA based on C9 (Hsa)
- apcs.2 (amyloid P component, serum, gene 2): marker via orthology, IEA based on CRP (Hsa)
- vegfb (vascular endothelial growth factor B): implicated via orthology, IEA based on VEGFA (Hsa)
- LOC100497762 (complement C3): marker via orthology, IEA based on C3 (Hsa)
- apcs.3 (amyloid P component, serum gene 1): marker via orthology, IEA based on CRP (Hsa)
- LOC116410450 (cytochrome P450 2D20-like): implicated via orthology, IEA based on CYP2D6 (Hsa)
- LOC101734099 (complement C3): marker via orthology, IEA based on C3 (Hsa)
- LOC108646250 (complement C3): marker via orthology, IEA based on C3 (Hsa)
- LOC101731511 (cytochrome P450 2D6): implicated via orthology, IEA based on CYP2D6 (Hsa)
- pomc (proopiomelanocortin): marker via orthology, IEA based on POMC (Hsa)
- pdyn (prodynorphin): implicated via orthology, IEA based on PDYN (Hsa)
- ttc9 (tetratricopeptide repeat domain 9): implicated via orthology, IEA based on TTC9 (Hsa)
- gal.2 (galanin prepropeptide, gene 2): implicated via orthology, IEA based on GAL (Hsa)
- ntsr1 (neurotensin receptor 1 (high affinity)): implicated via orthology, IEA based on NTSR1 (Hsa)
- oprm1 (opioid receptor, mu 1): implicated via orthology, IEA based on OPRM1 (Hsa)
- crp.2 (C-reactive protein, pentraxin-related, gene 2): marker via orthology, IEA based on CRP (Hsa)
- LOC100497914 (complement C3): marker via orthology, IEA based on C3 (Hsa)
- comt.2 (catechol-O-methyltransferase gene 2): implicated via orthology, IEA based on COMT (Hsa)
- arrb2 (arrestin beta 2): marker via orthology, IEA based on ARRB2 (Hsa)
- akt1 (AKT serine/threonine kinase 1): marker via orthology, IEA based on Akt1 (Rno)

Further genes annotated to more specific terms (73):
abat, ache, adra1a, adra2a, ago2, aldh2, ap2m1, arc, atp2b1, bax, bche, bcl2, cartpt, chrm2, cnr1, creb1, crh, crh.2, crhbp, crhr1.2, ctnnb1, cyp2a6.10, cyp2a6.2, cyp2a6.4, cyp2a6.5,
cyp2a6.6, cyp2a6.7, cyp2a6.8, cyp2a6.9, dbi, dlg4, drd1, drd4, fadd, fas, fos, fosb, gabbr1, gabrb3, gabrg2, gad1, gad2, gdnf, gria1, gria2, gria3, grin1, grin2a, grin2b, grm2,
grm5, hcrt, htr3a, il6, kcnj6, LOC100494295, mapk1, mc4r, ncam1, nps, npsr1, npy5r, nr3c1, nr3c2, ntrk2, oprl1, penk, pnoc, slc6a3, th, tnf, tph2, ttc12
